Gene group: Fact complex (FACT)
Species: Drosophila melanogaster
Database: FlyBase gene groups
Identifier: FBgg0000282
Parent terms: subgroup of Transcription elongation factor complexes (TEFC)

Members (2):
- dre4 (dre4)
- Ssrp (Structure specific recognition protein)
